Organism: Homo sapiens
Source: DSigDB
Evidence: PubChem bioassay activity

Targets (5):
- ATXN2 (ataxin 2): Potency 22.3872 uM
- HSPA5 (heat shock protein family A (Hsp70) member 5): Potency 0.0165 uM
- MITF (melanocyte inducing transcription factor)
- MTOR (mechanistic target of rapamycin kinase): Potency 0.0037 uM; Potency 0.0083 uM; Potency 0.0261 uM
- STK33 (serine/threonine kinase 33)

Compound: thapsigargin
